# venous blood vessel morphogenesis (GO:0048845)

Organism: Danio rerio
Source: FishEnrichr library GO Biological Process GeneRIF Predicted zscore
Set type: genes predicted for the term from their co-expression with genes already linked to it

Genes (102):
- frem1b (Fras1 related extracellular matrix 1b)
- fosab (Fos proto-oncogene, AP-1 transcription factor subunit b)
- cdh5 (cadherin 5)
- erg (ETS transcription factor ERG)
- sdc4 (syndecan 4)
- mmp2 (matrix metallopeptidase 2)
- gadd45ab (growth arrest and DNA damage inducible alpha b)
- ptges (prostaglandin E synthase)
- jdp2b (Jun dimerization protein 2b)
- klf2b (KLF transcription factor 2b)
- ddit3 (DNA damage inducible transcript 3)
- dysf (dysferlin, limb girdle muscular dystrophy 2B (autosomal recessive))
- flt4 (fms related receptor tyrosine kinase 4)
- rap1b (RAP1B, member of RAS oncogene family)
- dpt (dermatopontin)
- tgfb2 (transforming growth factor, beta 2)
- plod1a (procollagen-lysine, 2-oxoglutarate 5-dioxygenase 1a)
- angptl1a (angiopoietin like 1a)
- vegfaa (vascular endothelial growth factor Aa)
- egfl7 (EGF like domain multiple 7)
- robo4 (roundabout, axon guidance receptor, homolog 4 (Drosophila))
- pdgfrb (platelet-derived growth factor receptor, beta polypeptide)
- etsrp (ETS1-related protein)
- creb3l2 (cAMP responsive element binding protein 3 like 2)
- kdrl (kinase insert domain receptor like)
- msna (moesin a)
- cldn5a (claudin 5a)
- hey2 (hes related family bHLH transcription factor with YRPW motif 2)
- itga5 (integrin subunit alpha 5)
- barx1 (BARX homeobox 1)
- ltbp3 (latent transforming growth factor beta binding protein 3)
- acvrl1 (activin A receptor like type 1)
- klf4 (KLF transcription factor 4)
- igfbp1a (insulin like growth factor binding protein 1a)
- il6st (interleukin 6 cytokine family signal transduce)
- bmp10 (bone morphogenetic protein 10)
- cisha (cytokine inducible SH2 containing protein a)
- hapln1a (hyaluronan and proteoglycan link protein 1a)
- fosl2 (FOS like 2, AP-1 transcription factor subunit)
- myo1cb (myosin Ic, paralog b)
- socs3a (suppressor of cytokine signaling 3a)
- aqp1a.1 (aquaporin 1 (Colton blood group) a, tandem duplicate 1)
- mcamb (melanoma cell adhesion molecule b)
- tfpi2 (tissue factor pathway inhibitor 2)
- piezo1 (piezo type mechanosensitive ion channel component 1 (Er blood group))
- egr1 (early growth response 1)
- id3 (inhibitor of DNA binding 3)
- epas1b (endothelial PAS domain protein 1b)
- crispld2 (cysteine rich secretory protein LCCL domain containing 2)
- gas6 (growth arrest specific 6)
- fhl1b (four and a half LIM domains 1b)
- ptgs2a (prostaglandin-endoperoxide synthase 2a)
- trpv4 (transient receptor potential cation channel, subfamily V, member 4)
- ccdc80 (coiled-coil domain containing 80)
- tnfrsf1a (tumor necrosis factor receptor superfamily, member 1a)
- dll4 (delta like canonical Notch ligand 4)
- crip2 (cysteine rich protein 2)
- cebpa (CCAAT enhancer binding protein alpha)
- tie1 (tyrosine kinase with immunoglobulin-like and EGF-like domains 1)
- calcrla (calcitonin receptor like receptor a)
- ahr2 (aryl hydrocarbon receptor 2)
- eng (endoglin)
- wt1b (WT1 transcription factor b)
- smad3a (SMAD family member 3a)
- stab2 (stabilin 2)
- hes1 (hes family bHLH transcription factor 1)
- tmem88a (transmembrane protein 88 a)
- jun (Jun proto-oncogene, AP-1 transcription factor subunit)
- notch1b (notch receptor 1b)
- bcl2l10 (BCL2 like 10)
- gata5 (GATA binding protein 5)
- sox18 (SRY-box transcription factor 18)
- tgfb3 (transforming growth factor, beta 3)
- dusp6 (dual specificity phosphatase 6)
- ntn1a (netrin 1a)
- klf6a (KLF transcription factor 6a)
- tcf21 (transcription factor 21)
- gadd45ba (growth arrest and DNA damage inducible beta a)
- cxcl18b (chemokine (C-X-C motif) ligand 18b)
- flt1 (fms related receptor tyrosine kinase 1)
- rhoua (ras homolog family member Ua)
- igf2b (insulin like growth factor 2b)
- hlx1 (H2.0 like homeo box 1)
- il4r.1 (interleukin 4 receptor, tandem duplicate 1)
- ednraa (endothelin receptor type Aa)
- ehd1b (EH domain containing 1b)
- cav1 (caveolin 1)
- aqp8a.1 (aquaporin 8a, tandem duplicate 1)
- egfra (epidermal growth factor receptor a (erythroblastic leukemia viral (v-erb-b) oncogene homolog, avian))
- esama (endothelial cell adhesion molecule a)
- tgfb1b (transforming growth factor, beta 1b)
- hspg2 (heparan sulfate proteoglycan 2)
- spry4 (sprouty homolog 4 (Drosophila))
- kank3 (KN motif and ankyrin repeat domains 3)
- p4ha2 (procollagen-proline, 2-oxoglutarate 4-dioxygenase (proline 4-hydroxylase), alpha polypeptide 2)
- serpine1 (serpin peptidase inhibitor, clade E (nexin, plasminogen activator inhibitor type 1), member 1)
- sox7 (SRY-box transcription factor 7)
- mmp14a (matrix metallopeptidase 14a (membrane-inserted))
- foxc1b (forkhead box C1b)
- kdr (kinase insert domain receptor (a type III receptor tyrosine kinase))
- heg1 (heart development protein with EGF like domains 1)
- inhbaa (inhibin subunit beta Aa)
